common variable immunodeficiency 6
Xenopus tropicalis, Alliance of Genome Resources disease annotations

A common variable immunodeficiency that has material basis in homozygous mutation in the CD81 gene on chromosome 11p.

Identifier: DOID:0081149
Synonyms: ANTIBODY DEFICIENCY DUE TO CD81 DEFECT; CD81-RELATED CONDITION; CVID6
Parent terms: is a autosomal recessive disease; is a common variable immunodeficiency
Evidence codes: IEA electronic annotation

Associated genes (1):
- cd81 (CD81 protein): implicated via orthology, IEA based on CD81 (Hsa)
